Organism: Homo sapiens
Source: Harmonizome dataset PFOCR Pathway Figure Associations 2023
Set type: pathway

Genes (7):
E2F1, MDM2, BAX, RAD50, ATM, BRCA1, MRE11

Gene list: PMC2783472__F1
Impaired DNA Damage Response - an Achilles' Heel Sensitizing Cancer to Chemotherapy and Radiotherapy (Pathway Figure Optical Character Recognition, )
Study: PMC2783472
Link: https://pfocr.wikipathways.org/figures/PMC2783472__F1.html
